Set: PMC7059124 F1
Species: Homo sapiens
Database: Enrichr library PFOCR Pathways 2023
Study: PMC7059124
Set type: genes read from a pathway figure of a published paper
Resource: https://pfocr.wikipathways.org/

Genes (9):
- ATG10 (autophagy related 10)
- ATG12 (autophagy related 12)
- ATG3 (autophagy related 3)
- ATG5 (autophagy related 5)
- ATG7 (autophagy related 7)
- MTOR (mechanistic target of rapamycin kinase)
- ULK1 (unc-51 like autophagy activating kinase 1)
- ULK2 (unc-51 like autophagy activating kinase 2)
- UVRAG (UV radiation resistance associated)
